Organism: Homo sapiens
Source: Rat Genome Database Pathway Ontology annotations
Evidence codes: IEA electronic annotation; ISO sequence orthology; TAS traceable author statement

Genes annotated directly (28):
- PIAS4 (protein inhibitor of activated STAT 4): TAS PMID:14607831; TAS PMID:16426581; IEA from KEGG
- STAT1 (signal transducer and activator of transcription 1): TAS PMID:12039028; TAS PMID:17312100; IEA from KEGG
- PIAS3 (protein inhibitor of activated STAT 3): TAS PMID:16426581; IEA from KEGG
- JAK3 (Janus kinase 3): TAS PMID:12039028; TAS PMID:17312100; IEA from KEGG
- SOCS7 (suppressor of cytokine signaling 7): TAS PMID:14607831; IEA from KEGG
- IL15 (interleukin 15): IEA from KEGG; ISO PMID:8942753
- SOCS4 (suppressor of cytokine signaling 4): TAS PMID:14607831; IEA from KEGG
- SOCS6 (suppressor of cytokine signaling 6): TAS PMID:14607831
- IRF1 (interferon regulatory factor 1): ISO PMID:20980260
- TYK2 (tyrosine kinase 2): TAS PMID:12039028; TAS PMID:17312100; IEA from KEGG
- PIAS2 (protein inhibitor of activated STAT 2): TAS PMID:16426581; IEA from KEGG
- PIAS1 (protein inhibitor of activated STAT 1): TAS PMID:14607831; TAS PMID:16426581; IEA from KEGG
- PTPN11 (protein tyrosine phosphatase non-receptor type 11): TAS PMID:16426581; IEA from KEGG
- STAT5A (signal transducer and activator of transcription 5A): TAS PMID:12039028; TAS PMID:17312100; IEA from KEGG; 1 more
- STAT5B (signal transducer and activator of transcription 5B): TAS PMID:17312100; IEA from KEGG; ISO PMID:11064147
- IL15RA (interleukin 15 receptor subunit alpha): IEA from KEGG; ISO PMID:19747902
- PTPN1 (protein tyrosine phosphatase non-receptor type 1): TAS PMID:16426581
- STAT2 (signal transducer and activator of transcription 2): TAS PMID:12039028; TAS PMID:17312100; IEA from KEGG
- STAT6 (signal transducer and activator of transcription 6): TAS PMID:12039028; TAS PMID:17312100; IEA from KEGG
- PTK2B (protein tyrosine kinase 2 beta): ISO PMID:11818507
- JAK1 (Janus kinase 1): TAS PMID:12039028; TAS PMID:17312100; IEA from KEGG
- STAT3 (signal transducer and activator of transcription 3): TAS PMID:12039028; TAS PMID:17312100; IEA from KEGG
- JAK2 (Janus kinase 2): TAS PMID:12039028; TAS PMID:17312100; IEA from KEGG; 1 more
- PTPN6 (protein tyrosine phosphatase non-receptor type 6): TAS PMID:16426581; IEA from KEGG
- STAT4 (signal transducer and activator of transcription 4): TAS PMID:12039028; TAS PMID:17312100; IEA from KEGG
- PTPN2 (protein tyrosine phosphatase non-receptor type 2): TAS PMID:16426581
- SOCS3 (suppressor of cytokine signaling 3): TAS PMID:12039028; IEA from KEGG
- SOCS5 (suppressor of cytokine signaling 5): TAS PMID:14607831; IEA from KEGG

Genes annotated directly: IEA from KEGG (132):
LEPR, PIK3R1, IL13, EP300, IRF9, IL13RA1, IFNA6, GHR, CCND3, IFNLR1, SPRY3, IL23A, IL4R, CISH, IL7R, CSF2, IFNL1, IFNA1, SPRED2, CTF1, SPRY2, IL11RA, SOS1, IFNA2, IL13RA2,
IL2RG, IFNA7, AKT3, IL20RB, IL21, SPRY4, CNTFR, CBL, OSMR, IL6, SPRED1, IL10, IL6ST, CCND2, CLCF1, EPOR, CSF3R, LIFR, IFNA5, IL12A, TSLP, IFNK, IL21R, IL6R, SOCS1,
IFNA8, IFNA14, IFNL3, IFNGR1, PIK3CD, PIK3R3, IL7, PIK3CA, SPRY1, LEP, IL20, PIK3R2, CSF2RA, STAM, IL4, BCL2L1, IFNAR1, AKT1, IL11, IL2, CSF3, IFNW1, PIK3CG, IFNE, CBLC,
IFNAR2, IL10RA, CBLB, AKT2, IL2RA, IFNA21, CNTF, IL9, IFNB1, SOS2, IL5, IL3, CCND1, IL10RB, IL23R, IL5RA, IL3RA, IL22, CRLF2, IFNA10, IFNA13, IL26, IFNL2, TPO, MPL,
IL12RB1, PIK3R5, IL22RA2, PRL, OSM, SOCS2, IL24, IL2RB, PIK3CB, CREBBP, IL19, PRLR, GH1, GRB2, CSF2RB, IFNGR2, IL9R, LIF, EPO, IL20RA, IFNA16, IFNA4, STAM2, IL12RB2, IL22RA1,
IFNG, IL12B, GH2, MYC, IFNA17, CSH1, PIM1

Pathway: Jak-Stat signaling pathway
The Jak-Stat pathway is a main intracellular cascade initiated primarily in response to cytokine and also other ligand signaling. Four Janus kinases (Jak) and seven signal transducers and activators of transcription (Stat) families of proteins mediate the action of almost 40 cytokine receptors, including the receptor for leptin. Combinations between four Jak(s) and seven Stat(s) shape the outcome of ligand- triggered signaling through the various receptors.
Identifier: PW:0000209
Parent terms: is a signaling pathway pertinent to immunity; is a tyrosine-specific protein kinase mediated signaling pathway
Child terms with annotated genes: altered Jak-Stat signaling pathway (2)
